# negative regulation of smooth muscle cell differentiation

Organism: Mus musculus
Source: Gene Ontology annotations
Aspect: biological process
Evidence codes: IBA biological aspect of ancestor; IDA direct assay; IEA electronic annotation; IMP mutant phenotype; ISO sequence orthology; ISS sequence or structural similarity

Any process that stops, prevents, or reduces the frequency, rate or extent of smooth muscle cell differentiation.

Genes annotated directly (10):
- Ankrd17 (ankyrin repeat domain 17): acts upstream of or within, IMP PMID:19619540
- Ereg (epiregulin): involved in, ISS; IEA; ISO
- Foxo4 (forkhead box O4): involved in, ISS; IEA; ISO
- Hey1 (hairy/enhancer-of-split related with YRPW motif 1): involved in, ISO
- Hey2 (hairy/enhancer-of-split related with YRPW motif 2): involved in, IDA PMID:18239137
- Mecp2 (methyl CpG binding protein 2): involved in, IMP PMID:25722434
- Med28 (mediator complex subunit 28): acts upstream of or within, IMP PMID:17848560
- Prdm6 (PR domain containing 6): acts upstream of or within, IMP PMID:16537907
- Rbpms2 (RNA binding protein with multiple splicing 2): involved in, ISS; IBA; IEA; ISO
- Rcan1 (regulator of calcineurin 1): involved in, ISO; IEA

Further genes annotated to more specific terms (8):
Dnmt1, Fgf9, Nfatc1, Nfatc2, Nfatc3, Pdcd4, Pdgfb, Shh

Identifier: GO:0051151
Synonyms: down regulation of smooth muscle cell differentiation; down-regulation of smooth muscle cell differentiation; downregulation of smooth muscle cell differentiation
Parent terms: is a negative regulation of muscle cell differentiation; is a regulation of smooth muscle cell differentiation
Regulates: negatively regulates smooth muscle cell differentiation
Child terms with annotated genes: negative regulation of vascular associated smooth muscle cell differentiation (8); negative regulation of ureter smooth muscle cell differentiation (1); negative regulation of kidney smooth muscle cell differentiation (1)
